Organism: Drosophila melanogaster
Source: Alliance of Genome Resources disease annotations
Evidence codes: IEA electronic annotation

Associated genes (1):
- dnc (dunce): marker via orthology, IEA based on Pde4a (Rno)

Disease: brucellosis
A primary bacterial infectious disease that is caused by the bacteria of the genus Brucella, when humans come in contact with contaminated animals or animal products or ingestion of infected food products. The disease has symptom fever, has symptom sweat, has symptom headache, has symptom back pain, has symptom physical weakness, has symptom joint pain and has symptom fatigue.
Identifier: DOID:11077
Synonyms: brucelloses; Cyprus fever; Cyprus fevers; Malta fever; Maltese fever; pulmonary brucelloses
Parent terms: is a primary bacterial infectious disease; is a Gram-Negative Bacterial Infections
